Organism: Sus scrofa
Source: Gene Ontology annotations
Aspect: molecular function
Evidence codes: IBA biological aspect of ancestor; IEA electronic annotation

Genes annotated directly (4):
- MYO9B (myosin IXB): enables, IEA
- SLIT1 (slit guidance ligand 1): enables, IBA; IEA
- SLIT2 (slit guidance ligand 2): enables, IEA
- SLIT3 (slit guidance ligand 3): enables, IBA; IEA

GO term: Roundabout binding
Binding to Roundabout (ROBO) receptor, a transmembrane receptor.
Identifier: GO:0048495
Parent terms: is a signaling receptor binding
